Organism: Sus scrofa
Source: Gene Ontology annotations
Aspect: cellular component
Evidence codes: IEA electronic annotation

Genes annotated directly (1):
- ABCA3 (ATP binding cassette subfamily A member 3): located in, IEA

Further genes annotated to more specific terms (2):
ABCA12, TMEM63B

GO term: lamellar body membrane
The lipid bilayer surrounding a lamellar body. A lamellar body is a membrane-bounded organelle, specialized for the storage and secretion of various substances (surfactant phospholipids, glycoproteins and acid phosphates) which are arranged in the form of tightly packed, concentric, membrane sheets or lamellae. Has some similar properties to, but is distinct from, a lysosome.
Identifier: GO:0097232
Parent terms: is a secretory granule membrane; part of lamellar body
Child terms with annotated genes: alveolar lamellar body membrane (2); epidermal lamellar body membrane (1)
